MAD1 complex
Xenopus tropicalis, Gene Ontology annotations

A protein complex involved in the assembly of the mitotic checkpoint complex that in turn inhibits the anaphase promoting complex/cyclosome (APC/C).

Identifier: GO:1990706
Synonyms: MAD1 homodimer
Parent terms: is a protein-containing complex
Aspect: cellular component
Evidence codes: IEA electronic annotation

Genes annotated directly (1):
- mad1l1 (mitotic arrest deficient 1 like 1): part of, IEA
